ZNF511 (zinc finger protein 511)
Homo sapiens, ChEA3 tissue library, heart

Content: genes co-expressed with the factor in samples of this tissue

Co-expressed genes (300):
MRPS26, PSMB6, MRPS34, POLR2I, TMEM203, MRPL28, RANGRF, AURKAIP1, COA4, EMC6, MRPS18A, C19orf53, MRPL43, ZNF787, CLPP, SNRNP25, PMPCA, TIMM17B, RNF5, SIVA1, NUDT16L1, BANF1, RPP25L, THAP11, THAP4,
HDHD5, PDXP, LAMTOR1, FIZ1, MRPL20, MRPL38, GTPBP6, NUDC, DYNC2I2, LAGE3, DDX28, ERCC1, MRPS24, DCTPP1, PREB, POLD2, METTL26, CUEDC2, PTGES2, CDC34, RPS19BP1, MRPL12, HSD17B10, UQCC4, DHPS,
UBL5, WDR83OS, MPND, SLX9, NDUFB11, FBXL15, PMF1, MCRS1, UBL7, CIAO2B, TUSC2, TMEM205, DMAC2, POP7, SDR39U1, NAXE, COA3, MRPL21, MRPL34, PAM16, NDUFB8, SSNA1, PIN1, XTBD1, NHP2,
RBM42, MAF1, DOHH, MRPS12, ATG4D, PPP5C, HINT2, DUS1L, SF3B5, SART1, R3HCC1, SURF2, SELENOW, UCK1, TIMM10, MRPL16, HMBS, ATP5MC2, OXLD1, BCKDK, FLOT1, NDUFA11, SSU72, SDHAF1, LSM10,
MRPL54, PSMC3, SGTA, PPP1CA, HSPBP1, ANTKMT, GADD45GIP1, ZFTRAF1, FASTK, NOSIP, DDT, CIAPIN1, PARL, UXT, EIF3K, NR2F6, ERI3, ISOC2, MCAT, CDIP1, ZNF768, DGCR6L, TRABD, PUF60, CHMP2A,
BABAM1, DCXR, URM1, SLC33A2, PFDN1, EIF3G, UBL4A, NDUFS8, PCBD1, SLC39A3, DNPEP, TSSC4, VPS28, BCS1L, TMEM160, AIP, SNRPC, TBCB, CCDC106, REX1BD, SAMD1, TUBB4B, TUFM, SMYD5, WRAP73,
PFDN6, HSPE1, NT5C, EIF2B5, FPGS, TOMM6, LRRC47, NDUFA13, NELFB, PSMC5, SURF1, MBD3, FKBP2, BCAT2, ELP6, SLC35A4, SNAPIN, HIGD2A, ECHS1, SMIM20, PARK7, POLR2J, TRAP1, ASB13, ECI1,
PFDN2, COMTD1, MIGA2, TMEM186, MRPS11, MIIP, ENDOG, CD2BP2, USF2, CIAO2A, MRPL10, RGL2, VPS4A, HACL2, HEXD, LCMT1, FAM3A, ZMAT5, EEFSEC, EGLN2, TSR2, PITHD1, MTX2, COMMD7, PSMD13,
HABP4, SCAND1, ACOT8, CCDC51, RP5-1187M17.10, IFRD2, C1QBP, CYC1, MMAB, RNASEH2C, ERAL1, GET4, C8orf82, ZNF358, SLC25A11, IDH3G, COQ8B, INTS11, SPSB3, DRAP1, ATP5F1D, GSK3A, SNRPN, COX6B1, COX4I1,
SHARPIN, RAB11B, GPS1, SIGIRR, MRPL57, MAP2K2, UQCC2, MDH2, MRM1, TMEM201, MRPL14, SMG5, CTBP1, LYSET, APBB1, MRPL49, KCTD2, EBP, NDUFAF8, POMGNT2, PRADC1, SARS2, NOC2L, POLRMT, NDUFAF3,
DUS3L, RNPS1, MRPL37, INTS15, TEAD2, SPATA24, NELFE, ZBTB42, REPIN1, BCL7B, RSAD1, NDUFS3, ATP5MC1, TMED1, LYPLA2, DYNLRB1, PHF1, MTFP1, SRF, NDUFS5, PEBP1, NEIL2, C11orf98, ZNF784, DTNBP1,
CD320, ACTR1B, B3GALT4, CRELD1, PPM1J, NAXD, TMEM14C, MED25, MRPL58, CTU2, PTPA, TRIR, TIMM50, NDUFB7, APOO, RPP21, LRRC14, LMAN2L, FBXW4, DRG2, CHMP1A, COX5A, HAX1, MZT2B, ROGDI
